# transposable element silencing by heterochromatin formation

Organism: Canis lupus familiaris
Source: Gene Ontology annotations
Aspect: biological process
Evidence codes: IEA electronic annotation

A transposable element silencing mechanism involving heterochromatin assembly. Heterochromatin is a chromatin conformation that is refractory to transcription.

Genes annotated directly: involved in, IEA (5):
- SETDB1 (SET domain bifurcated histone lysine methyltransferase 1)
- TASOR (transcription activation suppressor)
- TNRC18 (trinucleotide repeat containing 18)
- SMYD5 (SMYD family member 5)
- MPHOSPH8 (M-phase phosphoprotein 8)

Further genes annotated to more specific terms (9):
- C19orf84
- DNMT3A (DNA methyltransferase 3 alpha)
- DNMT3L (DNA methyltransferase 3 like)
- FKBP6 (FKBP prolyl isomerase family member 6 (inactive))
- PIWIL2 (piwi like RNA-mediated gene silencing 2)
- SPOCD1 (SPOC domain containing 1)
- TDRD1 (tudor domain containing 1)
- TDRD5 (tudor domain containing 5)
- TDRD9 (tudor domain containing 9)

Identifier: GO:0141005
Parent terms: is a transposable element silencing; is a constitutive heterochromatin formation
Child terms with annotated genes: transposable element silencing by piRNA-mediated heterochromatin formation (1); transposable element silencing by piRNA-mediated DNA methylation (9)
